# juvenile arthritis

Organism: Homo sapiens
Source: Harmonizome dataset GAD Gene-Disease Associations
Set type: disease
Association: gene-disease associations curated from genetic association studies
Measurement: genetic association by data aggregation from genome-wide association and other genetic association studies

disease cluster belonging to disease group immune (Genetic Association Database)

Genes (26):
IL4, HLA-DQA1, IL2, IL10, TAP1, MIF, TNF, HLA-DPB1, TAP2, IL1R1, HLA-DRB1, IL1A, HLA-DQB1, IL12A, IFNG, PSMB9, TAPBP, IL1B, PSMB8, SLC11A1, IL4R, TRBV6-1, IRF1, TGFB1, IL1RN,
IL6
